GOBP__2FE_2S_CLUSTER_ASSEMBLY
Homo sapiens, MSigDB 2026.2.Hs, GO biological process

[2Fe-2S] cluster assembly

Exact source: GO:0044571

Members (11):
BOLA2, BOLA2B, FDX2, FXN, GLRX3, GLRX5, HSCB, ISCU, LYRM4, NDUFAB1, NFS1
